Organism: Homo sapiens
Source: CellMarker 2.0
Tissue: Undefined
Condition: Melanoma

Marker genes (2):
- CD19 (CD19 molecule): experiment (PMID 31942075)
- IgD: experiment (PMID 31942075)

Cell type: Naive B cell, Undefined, Melanoma
Cell Ontology: CL:0000788
Papers: B cells and tertiary lymphoid structures promote immunotherapy response. Nature 2020 (PMID 31942075)
